Relations of Homo sapiens SPAG4 in curated interaction databases, through Pathway Commons

SPAG4 interacts with ABHD16A (IntAct/BioGRID) [PMID 32296183]; ASGR1 (IntAct/BioGRID) [PMID 32296183]; ATF2 (BIND) [PMID 15546613]; BMP10 (IntAct/BioGRID) [PMID 32296183]; CHRNB4 (BioGRID) [PMID 33961781]; CREBBP (BIND) [PMID 15616580]; CSGALNACT1 (IntAct/BioGRID) [PMID 32296183]; CYP4F2 (IntAct) [PMID 32296183]; E2F1 (BIND) [PMID 10766737, 11799067]; E2F2 (BIND) [PMID 10766737]; E2F3 (BIND) [PMID 10766737]; E2F4 (BIND) [PMID 10766737, 11799067, 15525513, 15782160]; ELP3 (BIND) [PMID 15616580]; ERBB2 (BIND) [PMID 15380516]; ERMP1 (IntAct/BioGRID) [PMID 32296183]; GOSR2 (IntAct/BioGRID) [PMID 32296183]; H3-3A (BIND) [PMID 15616580]; H3-3B (BIND) [PMID 15616580]; HSPA5 (BioGRID) [PMID 33961781]; IFI35 (BIND) [PMID 15380516]; IGFBP5 (IntAct/BioGRID) [PMID 32296183]; JUN (BIND) [PMID 15546613]; MFNG (BioGRID) [PMID 33961781]; MS4A13 (IntAct/BioGRID) [PMID 32296183]; NRM (IntAct/BioGRID) [PMID 32296183].
SPAG4 interacts with ODF1 (BioGRID/HPRD) [PMID 10373309]; PAXIP1 (BioGRID) [PMID 22990118]; PGA4 (IntAct/BioGRID) [PMID 32296183]; PLN (IntAct/BioGRID) [PMID 32296183]; POLR2A (BIND) [PMID 15899964]; PTPN9 (IntAct/BioGRID) [PMID 32296183]; RBL2 (BIND) [PMID 10766737, 15525513]; RIGI (BioGRID) [PMID 32513696]; RUSF1 (IntAct/BioGRID) [PMID 32296183]; SCAMP4 (IntAct/BioGRID) [PMID 32296183]; SCD (IntAct/BioGRID) [PMID 32296183]; SEC22A (IntAct/BioGRID) [PMID 32296183]; SEPTIN12 (IntAct) [PMID 25775403]; SLC30A8 (IntAct) [PMID 32296183]; SMARCA4 (BIND) [PMID 15616580]; STIM1 (BioGRID) [PMID 33961781]; SUN5 (IntAct/BioGRID) [PMID 32296183]; TAF1 (BIND) [PMID 15899964]; TMEM120A (IntAct) [PMID 32296183]; TMEM187 (IntAct/BioGRID) [PMID 32296183]; TMEM60 (IntAct/BioGRID) [PMID 32296183]; TNMD (IntAct/BioGRID) [PMID 32296183]; TRARG1 (BioGRID) [PMID 32296183]; TSPO2 (IntAct/BioGRID) [PMID 32296183]; ZDHHC24 (IntAct) [PMID 32296183].